myopodia present WBPhenotype:0001932
Caenorhabditis elegans, WormEnrichr library RNAi Phenotypes WormBase 2018

Set type: genes associated with a phenotype

Genes (12):
- egl-15 (Myoblast growth factor receptor egl-15;receptor protein-tyrosine kinase)
- epi-1 (Laminin-like protein epi-1)
- lam-1 (Laminin subunit beta-1)
- lam-2 (Laminin-like protein lam-2)
- let-60 (Ras protein let-60)
- pat-2 (Integrin alpha pat-2)
- pat-4 (Integrin-linked protein kinase homolog pat-4)
- pat-6 (Paralyzed arrest at two-fold protein 6)
- ptp-2 (Tyrosine-protein phosphatase non-receptor type ptp-2)
- sem-5 (Sex muscle abnormal protein 5)
- soc-2 (Leucine-rich repeat protein soc-2)
- unc-52 (Basement membrane proteoglycan;Basement membrane-specific heparan sulfate proteoglycan core protein;Ig-like domain-containing protein)
